Organism: Homo sapiens
Source: Harmonizome dataset GWASdb SNP-Disease Associations
Set type: disease
Association: gene-disease associations by manual GWAS curation
Measurement: genetic association by data aggregation from genome-wide association and other genetic association studies

Genes (60):
ADGRG6 LBX1 ZWINT DSCAM UGT3A2 PDE10A LMBRD2 MYT1 ALX4 GNA12 COLEC12 CDKAL1 LIMCH1 KRT73 TIRAP GRID1 TFB1M DSCAML1 EPHA5 CNTNAP2 EIF4G1 RIPK4 PTPRM TEKTL1 LSS
ZNF704 MCM3AP EML6 BACE2 CSRP1 TSHZ2 FBN2 PRKN PRKG1 LOC100506274 ATP6V1B1 BEAN1 DKK3 PCNT USP47 KCNT2 AGTR1 MGAT5B TNIK LOC100294145 GABRB1 FAT1 KCTD10 CSMD1 GPC6
PFKP RAB40C STOX1 PIGQ MYH14 ARL8B EYS AMPH DIRC3 HIVEP3

Gene list: bone structure disease
A bone disease that has_material_basis_in an abnormality in the location or function of the skeletal structure. (Human Disease Ontology, DOID_0080010)
Link: http://jjwanglab.org/gwasdb/gwasdb2/gwasdb2/go_trait/DOID:0080010
